Kinase: MARK3 (microtubule affinity regulating kinase 3)
Species: Homo sapiens
Database: KEA3, HIPPIE library
Content: binding partners from HIPPIE

Interacting proteins (72):
- ALYREF (Aly/REF export factor)
- ANKRD7 (ankyrin repeat domain 7)
- ASB13 (ankyrin repeat and SOCS box containing 13)
- ATP6V0C (ATPase H+ transporting V0 subunit c)
- CAPZA1 (capping actin protein of muscle Z-line subunit alpha 1)
- CAPZB (capping actin protein of muscle Z-line subunit beta)
- CASQ2 (calsequestrin 2)
- CDC25C (cell division cycle 25C)
- CDH1 (cadherin 1)
- CDH19 (cadherin 19)
- CEP192 (centrosomal protein 192)
- CERT1 (ceramide transporter 1)
- CHGB (chromogranin B)
- CNBP (CCHC-type zinc finger nucleic acid binding protein)
- CPSF3 (cleavage and polyadenylation specific factor 3)
- CPSF4 (cleavage and polyadenylation specific factor 4)
- CTBP2 (C-terminal binding protein 2)
- DLG5 (discs large MAGUK scaffold protein 5)
- DYNLL1 (dynein light chain LC8-type 1)
- ESR2 (estrogen receptor 2)
- FANCF (FA complementation group F)
- FBXO7 (F-box protein 7)
- FOS (Fos proto-oncogene, AP-1 transcription factor subunit)
- GSK3A (glycogen synthase kinase 3 alpha)
- HDAC4 (histone deacetylase 4)
- HDAC5 (histone deacetylase 5)
- HDAC7 (histone deacetylase 7)
- HEY1 (hes related family bHLH transcription factor with YRPW motif 1)
- HNRNPDL (heterogeneous nuclear ribonucleoprotein D like)
- HNRNPL (heterogeneous nuclear ribonucleoprotein L)
- IKBKB (inhibitor of nuclear factor kappa B kinase subunit beta)
- KSR1 (kinase suppressor of ras 1)
- LAMP1 (lysosome associated membrane protein 1)
- MAP2 (microtubule associated protein 2)
- MAPT (microtubule associated protein tau)
- MARK2 (microtubule affinity regulating kinase 2)
- MARK3 (microtubule affinity regulating kinase 3)
- MEX3C (mex-3 RNA binding family member C)
- MITF (melanocyte inducing transcription factor)
- MTCL1 (microtubule crosslinking factor 1)
- NOL11 (nucleolar protein 11)
- NRROS (negative regulator of reactive oxygen species)
- NTRK1 (neurotrophic receptor tyrosine kinase 1)
- NUAK2 (NUAK family kinase 2)
- PCDHGB4 (protocadherin gamma subfamily B, 4)
- PCMT1 (protein-L-isoaspartate (D-aspartate) O-methyltransferase)
- PIM1 (Pim-1 proto-oncogene, serine/threonine kinase)
- PKP2 (plakophilin 2)
- PMPCB (peptidase, mitochondrial processing subunit beta)
- PNPLA2 (patatin like domain 2, triacylglycerol lipase)
- PPIE (peptidylprolyl isomerase E)
- PPM1B (protein phosphatase, Mg2+/Mn2+ dependent 1B)
- PPP2CB (protein phosphatase 2 catalytic subunit beta)
- PRKAA1 (protein kinase AMP-activated catalytic subunit alpha 1)
- PRKCQ (protein kinase C theta)
- RASGRF1 (Ras protein specific guanine nucleotide releasing factor 1)
- SAAL1 (serum amyloid A like 1)
- SFN (stratifin)
- TCEA2 (transcription elongation factor A2)
- TERF2 (telomeric repeat binding factor 2)
- TMCC2 (transmembrane and coiled-coil domain family 2)
- TMEM17 (transmembrane protein 17)
- TRIM25 (tripartite motif containing 25)
- TRIP4 (thyroid hormone receptor interactor 4)
- TTR (transthyretin)
- USP21 (ubiquitin specific peptidase 21)
- VPS11 (VPS11 core subunit of CORVET and HOPS complexes)
- YWHAB (tyrosine 3-monooxygenase/tryptophan 5-monooxygenase activation protein beta)
- YWHAG (tyrosine 3-monooxygenase/tryptophan 5-monooxygenase activation protein gamma)
- YWHAH (tyrosine 3-monooxygenase/tryptophan 5-monooxygenase activation protein eta)
- YWHAQ (tyrosine 3-monooxygenase/tryptophan 5-monooxygenase activation protein theta)
- YWHAZ (tyrosine 3-monooxygenase/tryptophan 5-monooxygenase activation protein zeta)
